Organism: Drosophila melanogaster
Source: Alliance of Genome Resources disease annotations
Evidence codes: IEA electronic annotation

Associated genes (1):
- ck (crinkled): implicated, CEC (P{PZ}ck<07130>|ck<13>) PMID:18461180; CEC (ck<13>) PMID:18461180 | implicated via orthology, IEA based on MYO7A (Hsa), Myo7a (Mmu)

Disease: autosomal recessive nonsyndromic deafness 2
An autosomal recessive nonsyndromic deafness that has material basis in mutation in the MYO7A gene on chromosome 11q13.
Identifier: DOID:0110477
Synonyms: autosomal recessive deafness 2; AUTOSOMAL RECESSIVE NONSYNDROMIC HEARING LOSS 2; DFNB2; neurosensory nonsyndromic recessive deafness 2; NSRD2
Parent terms: is a autosomal recessive nonsyndromic deafness
